thiamine diphosphokinase activity
Candida parapsilosis CDC317, Gene Ontology annotations

Catalysis of the reaction: ATP + thiamine = AMP + thiamine diphosphate.

Identifier: GO:0004788
Synonyms: thiamin diphosphokinase activity; thiamin pyrophosphokinase activity; thiamine pyrophosphokinase activity
Parent terms: is a diphosphotransferase activity
Aspect: molecular function
Evidence codes: IEA electronic annotation

Genes annotated directly (1):
- CPAR2_104170 (uncharacterized protein): enables, IEA
